# L-arginine transmembrane import into vacuole

Organism: Candida parapsilosis CDC317
Source: Gene Ontology annotations
Aspect: biological process
Evidence codes: IEA electronic annotation

The directed movement of L-arginine into the vacuole across the vacuolar membrane.

Genes annotated directly (1):
- CPAR2_808640 (uncharacterized protein): acts upstream of or within, IEA

Identifier: GO:0090518
Synonyms: vacuolar arginine import
Parent terms: is a basic amino acid transmembrane import into vacuole; is a L-arginine transmembrane transport
